GO term: Wnt signalosome
Species: Xenopus tropicalis
Database: Gene Ontology annotations
Description: A multiprotein protein complex containing membrane-localized Wnt receptors and cytosolic protein complexes, which is capable of transmitting the Wnt signal. Contains at least a Wnt protein, LRP5 or LRP6, a member of the Frizzled (Fz) family, Axin and and a Dishevelled (DVL) protein.
Identifier: GO:1990909
Synonyms: LRP5/6 signalosome; Wnt signalosome complex; Wnt-LRP5/6 signalosome
Parent terms: is a protein-containing complex
Aspect: cellular component
Evidence codes: IBA biological aspect of ancestor; IEA electronic annotation

Genes annotated directly (1):
- adgra2 (adhesion G protein-coupled receptor A2): part of, IEA; IBA
